# Stickler syndrome type 1

Organism: Homo sapiens
Source: GenCC gene-disease validity submissions

Genes (1):
- COL2A1 (collagen type II alpha 1 chain): definitive (autosomal dominant, ClinGen) PMID:1677770 PMID:3033664; strong (autosomal dominant, Genomics England PanelApp) PMID:16752401 PMID:20513134; definitive (autosomal dominant, Illumina) PMID:8723097 PMID:12544472; supportive (autosomal dominant, Orphanet)

Identifier: MONDO:0007160
